ocular hypertension
Drosophila melanogaster, Alliance of Genome Resources disease annotations

An eye disease that is characterized by elevated intraocular pressure in the absence of optic nerve damage or visual field loss.

Identifier: DOID:9282
Synonyms: ocular hypertensions; Suspect Glaucoma; suspect glaucomas
Parent terms: is a eye disease
Child terms with annotated genes: glaucoma (96)
Evidence codes: IEA electronic annotation

Associated genes (16):
- CG13133 (uncharacterized protein): marker via orthology, IEA based on Cryaa (Rno)
- CG4461 (uncharacterized protein): marker via orthology, IEA based on Cryaa (Rno)
- CG6867 (uncharacterized protein): marker via orthology, IEA based on Myoc (Rno) | implicated via orthology, IEA based on MYOC (Hsa)
- ci (cubitus interruptus): marker via orthology, IEA based on Gli1 (Rno)
- hh (hedgehog): marker via orthology, IEA based on Shh (Rno)
- Hsp22 (Heat shock protein 22): marker via orthology, IEA based on Cryaa (Rno)
- Hsp23 (Heat shock protein 23): marker via orthology, IEA based on Cryaa (Rno)
- Hsp26 (Heat shock protein 26): marker via orthology, IEA based on Cryaa (Rno)
- Hsp67Ba (Heat shock gene 67Ba): marker via orthology, IEA based on Cryaa (Rno)
- Hsp67Bc (Heat shock gene 67Bc): marker via orthology, IEA based on Cryaa (Rno)
- l(2)efl (lethal (2) essential for life): marker via orthology, IEA based on Cryaa (Rno)
- Opa1 (Optic atrophy 1): marker via orthology, IEA based on Opa1 (Rno)
- smo (smoothened): marker via orthology, IEA based on Smo (Rno)
- Sod1 (Superoxide dismutase 1): marker via orthology, IEA based on Sod1 (Rno)
- Sod3 (Superoxide dismutase 3): marker via orthology, IEA based on Sod1 (Rno)
- Tpi (Triose phosphate isomerase): marker via orthology, IEA based on Tpi1 (Rno)

Further genes annotated to more specific terms (92):
- Acer (Angiotensin-converting enzyme-related)
- AGO1 (Argonaute-1)
- Ama (Amalgam)
- Ance (Angiotensin converting enzyme)
- Ance-3 (Ance-3)
- Atf-2 (Activating transcription factor-2)
- Atg6 (Autophagy-related 6)
- Cat (Catalase)
- CatB (Catalase B)
- Cdk7 (Cyclin-dependent kinase 7)
- CG10086 (uncharacterized protein)
- CG1105 (uncharacterized protein)
- CG13473 (uncharacterized protein)
- CG18745 (uncharacterized protein)
- CG18746 (uncharacterized protein)
- CG18747 (uncharacterized protein)
- CG18748 (uncharacterized protein)
- CG2641 (uncharacterized protein)
- CG2993 (uncharacterized protein)
- CG3328 (uncharacterized protein)
- CG33459 (uncharacterized protein)
- CG5013 (uncharacterized protein)
- CG7560 (uncharacterized protein)
- CG7966 (uncharacterized protein)
- CG9799 (uncharacterized protein)
- croc (crocodile)
- csw (corkscrew)
- CycD (Cyclin D)
- dap (dacapo)
- dhd (deadhead)
- DIP-alpha (Dpr-interacting protein alpha)
- DIP-beta (Dpr-interacting protein beta)
- DIP-epsilon (Dpr-interacting protein epsilon)
- DIP-eta (Dpr-interacting protein eta)
- DIP-gamma (Dpr-interacting protein gamma)
- DIP-iota (Dpr-interacting protein iota)
- DIP-kappa (Dpr-interacting protein kappa)
- DIP-lambda (Dpr-interacting protein lambda)
- DIP-theta (Dpr-interacting protein theta)
- DIP-zeta (Dpr-interacting protein zeta)
- Eaat1 (Excitatory amino acid transporter 1)
- eEF2 (eukaryotic translation elongation factor 2)
- emc (extra macrochaetae)
- exd (extradenticle)
- Gmd (GDP-mannose 4,6-dehydratase)
- Gs1 (Glutamine synthetase 1)
- Gs2 (Glutamine synthetase 2)
- GstT1 (Glutathione S transferase T1)
- GstT2 (Glutathione S transferase T2)
- GstT3 (Glutathione S transferase T3)
- GstT4 (Glutathione S transferase T4)
- Gycalpha99B (Guanylyl cyclase alpha-subunit at 99B)
- HDAC1 (Histone deacetylase 1)
- Hml (Hemolectin)
- Hnf4 (Hepatocyte nuclear factor 4)
- Hsp60A (Heat shock protein 60A)
- Hsp60B (Heat shock protein 60B)
- Hsp60C (Heat shock protein 60C)
- Hsp60D (Heat shock protein 60D)
- hth (homothorax)
- IKKepsilon (I-kappaB kinase epsilon)
- Jra (Jun-related antigen)
- key (kenny)
- Loxl2 (Lysyl oxidase-like 2)
- mgl (Megalin)
- Mp (Multiplexin)
- mr (morula)
- mv (mauve)
- Ndae1 (Na[+]-driven anion exchanger 1)
- Nmnat (Nicotinamide mononucleotide adenylyltransferase)
- Nos (Nitric oxide synthase)
- Octbeta2R (Octopamine beta2 receptor)
- Octbeta3R (Octopamine beta3 receptor)
- Ogg1 (8-oxoguanine DNA glycosylase)
- p53 (p53)
- Ptx1 (Ptx1)
- ref(2)P (refractory to sigma P)
- Rgk2 (Rad, Gem/Kir family member 2)
- rk (rickets)
- sax (saxophone)
- Sbf (SET domain binding factor)
- Sod2 (Superoxide dismutase 2 (Mn))
- Spn28Dc (Serpin 28Dc)
- spo (spook)
- spok (spookier)
- Tehao (tehao)
- TfAP-2 (Transcription factor AP-2)
- Tl (Toll)
- toy (twin of eyeless)
- Trx2 (Thioredoxin 2)
- TrxT (Thioredoxin T)
- Tsp (Thrombospondin)
